# hsa-miR-3688-3p

Organism: Homo sapiens
Source: Harmonizome dataset TargetScan Predicted Nonconserved microRNA Targets
Set type: microRNA
Association: target gene-microRNA associations predicted using nonconserved miRNA seed sequences
Measurement: association by computational motif search

Genes (601):
HNMT, NEUROD4, PPDPFL, OFD1, PGAM1, CCSER1, IL33, IFT54, TLR3, ATP6V1G1, CDK1, TMF1, NR2C2, NHSL3, DCHS2, BOLA3, CYP17A1, DIPK1B, HSPE1, CCDC102B, SLC4A5, UFL1, QTRT2, SMC5, ITGB1,
SF3B5, COX20, SLC2A3, SPATA4, ALG5, CLCN5, STK17B, AK3, POLR2K, DISC1, GRK6, PBK, OTUD1, ZBTB35, TLCD5, TRPM7, C15orf40, MSH2, SELENOP, IL22, ABCC12, TADA2B, CCDC82, CCL20, SERPINB13,
ABCA10, C10orf90, JADE3, DSE, TUT4, LYZL1, LYZL2, ELOVL2, PGM3, KCTD9, MT1A, CCDC25, ZNF626, C6orf132, NRBP2, RASSF3, CCDC32, ALYREF, MOAP1, DAP, VAMP4, STOM, ATP9B, POC5, ADCY9,
PSMC2, BRMS1L, PDK1, BEND6, LATS1, STAR, TJP2, RBM45, SEPTIN14, C2CD4A, OTUB2, YAP1, RAB8B, MED23, SLC26A3, TRIM50, LRRTM4, COMMD10, TGIF1, ADAMTS3, POF1B, PEX1, COMMD6, RBBP9, LTBP4,
ZNHIT6, CETN1, TBCK, ZNF547, COL14A1, SBSPON, SPOCK3, TCEA1, ZNF425, GRIK1, TRNP1, PLAG1, ATP10D, DCDC1, DNAH10, CLDN16, APOBEC4, ERAP2, SMIM9, DOCK7, SERTM1, FAM76A, CASP3, DSP, CCDC179,
ZNF382, MBOAT2, LARP6, CCDC50, MIER1, GALR1, CLIC2, BRD4, C4orf17, RGS20, TMEM26, CABP4, IPPK, SCN2A, FUT8, G3BP2, STXBP5, KDM4C, CMYA5, SPATA31F1, IQGAP3, NEUROD1, RDH8, FRMD3, SRFBP1,
RAG1, LRP8, NUMBL, YPEL5, TWNK, ETFRF1, LRRC17, IFT81, LIN9, LAMB4, NHS, CDADC1, GCM2, SOX30, ZNF230, FGF12, TM4SF18, RBM44, R3HCC1L, CDC14A, ZNF200, ZNF451, PLOD2, SLC6A5, HDDC2,
RBAK, UGT2A1, MSMO1, ZNF26, CD300LD-AS1, ORC1, UBXN4, PHTF1, IDI2, MPC1, CAST, TIAM1, PCDHGA11, TLCD4, UBR2, NMI, COL4A4, KDM1B, TEDDM1, LMNTD1, MLPH, ZNF124, UGT2A2, ZMYM5, UBE3A,
TMC7, SFTPA2, SCGB2A1, RNF39, CNPY1, SWSAP1, ARHGAP12, LHX8, NRBF2, CCDC169, CAPN14, SMAD9, GPR180, LOC554223, KCNAB1, MMRN1, ZNF185, FGFBP3, KCTD18, ANXA2R, GABRA5, SH3YL1, PTN, CPLANE1, RHOJ,
LDB2, USP9Y, ABRA, SPIRE1, WSB2, TMEM14A, CCL4L1, ZFYVE9, TMEM182, MTAP, APOBEC3H, DIXDC1, BPI, BUB1, ABCA1, CMPK1, OVGP1, MAGEB18, PCDH15, AFMID, CCL4L2, ITGA1, SERINC3, SCO1, SLC39A8,
NAPG, MINAR1, KRTAP4-6, COL15A1, INPP1, CASP14, TYMS, CHD6, DGKH, FAM181A, TNFAIP3, KHSRP, TES, KYAT3, COL1A2, SHOX, CTAGE1, PDK2, IMPACT, TGS1, MCUB, CNR1, LINC02694, CEP104, CD2AP,
PTPRS, C11orf58, ZBTB21, GCSAML, TUBA1B, ZNF441, BTBD1, VIP, TMEM38B, NUDT15, PCLO, TNFAIP8, GLRB, ADAM30, MGMT, NFYC, ZRANB3, ZNF597, EPM2AIP1, GOLGA6L1, YTHDC2, KDM6A, TP53TG3C, NAIP, NDUFA9,
TNC, TFEC, LCORL, GOLGA6L6, DRC2, C3AR1, CYB5B, ADIPOQ, USP50, CTSC, GSKIP, OBI1, ATXN3, ZNF180, PRDX1, ADAM22, GPR171, EFCAB5, SGCZ, POFUT1, SAXO2, CYP3A5, TBPL1, ADORA3, NBPF15,
MOB1A, NEK4, ARL13A, CAV2, TK2, MROH5, ZNF705A, STX17, UGDH, GDAP1, DNAJC21, FCHO2, SLC16A7, UBIAD1, CASD1, KRT28, GLMN, CD24, SGPP1, ANXA5, GTF2B, ATP11C, AGGF1, GATM, MTCP1,
GNB1L, CAPRIN1, HS3ST5, CDC42SE1, XKR4, UACA, RHOT1, RRM2, PRKAA1, TMEM71, METTL25, NSUN7, SMIM17, PTAR1, PRUNE2, ROCK2, CRHBP, CIMIP6, PAK2, PCGF6, GID8, CAP1, IL2RA, ZFYVE28, CHMP5,
RYR2, POLR1E, FRAS1, CTTNBP2, HSD17B13, TIMM13, AP3M1, ASIC2, NMD3, MAGEB4, CLIP3, SMARCA2, USP2, UNC13C, DEPDC5, CMTM2, SRSF3, FUBP1, SERP1, KCNG3, GAS2L2, DOP1B, MAP1B, PAGR1, CFAP300,
KCTD21, C5AR1, SEZ6L, TMCC3, HECW2, TMA16, CSPP1, CDC25B, INMT, TUBA1C, ELL2, OR51E1, ARL4C, MEF2C, GTPBP10, VASH2, EYA4, LANCL1, SHC4, OSMR, DSTYK, FRK, AMDHD1, BRWD1, CLCC1,
RETREG2, PSAT1, FBXO25, QRFPR, ZNF257, CUL3, RBPMS, SYF2, COG5, IRX5, BANK1, LOC389831, TP53TG3, VPS26A, ZNF611, DAPL1, UBL3, KIR2DL2, SETD7, CXCL6, SMIM15, HDHD2, TP53TG3B, KIR2DL1, ABCC4,
SLCO2B1, CASC3, ZCRB1, MIB1, TEX12, SYBU, RTL8B, IGSF11, PDIA5, ZNF75A, SEC23A, ACVR1C, TTC17, EIF3A, TC2N, KDM2B, ZNF17, CCL4, SEPTIN8, ENAM, CD80, MTARC1, ZNF44, CEP20, LCTL,
SLITRK4, LYPLAL1, TMOD2, VDAC2, ARHGEF38, PNPLA4, SUCLG2, ORMDL2, ZNF552, PTGER3, AMD1, NRROS, DNAJC27, MRPL42, WASF1, NUFIP1, RPL36A-HNRNPH2, DDX5, PRR5L, EPM2A, PPP4R4, SPAG8, BOD1L1, API5, KIF15,
MYSM1, NEDD4L, KCTD4, TMX2, SLC30A5, RPS23, CKS1B, LYSET, SLC7A14, DCTN4, SDR42E1, C1orf198, NME9, CT45A5, HOXA10, CENPBD1P, DCUN1D3, SCAPER, NRG3, NUCKS1, RIOK3, SLC22A2, HOXA13, MED4, ELAPOR2,
DYNLT5, WDR41, ESYT3, KLK13, TAF2, NPY1R, DNAJC24, CWF19L2, TTR, ARHGEF9, HS6ST3, TPD52L1, SFR1, CCDC144NL, TDRD9, NAPSA, ASB15, PRICKLE2, SLC2A12, TMTC3, LMO7, CA8, MFAP1, LEPR, ZNF24,
TMPRSS11B, NUDT6, CLDN1, KRTDAP, PMPCB, MTX3, RAB31, PTK2, DSG1, HLA-DQA1, ZNF285, SRP19, HACE1, TMEM11, FEZF1, TP63, FAM124A, CDK2AP1, LPCAT2, DEFB132, ARB2A, HLA-F, GBP3, CFL2, TRMT10A,
LILRB2, CAP2, TMEM178A, GALC, ARMCX5, ERCC6L2, MSL3, ZFAND6, SNX18, RTP1, SLC10A2, POP4, PDCD6IP, WIPF3, FMO5, EML5, STUM, FANCD2, LEPROT, FABP2, FABP4, RPL22, NXT2, KRTAP4-12, FZD5,
ZNF681

Link: http://www.targetscan.org/cgi-bin/targetscan/vert_70/targetscan.cgi?mirg=hsa-miR-3688-3p
